Organism: Rattus norvegicus
Source: miEAA, GO Annotations indirect mature

microRNAs (2):
- rno-miR-141-3p
- rno-miR-21-5p

microRNA set: positive regulation of 3'-UTR-mediated mRNA stabilization (GO:1905870)
